# chlorzoxazone

Organism: Homo sapiens
Source: DSigDB
Evidence: approved drug, PubChem bioassay activity

Targets (4):
- ABCB1 (ATP binding cassette subfamily B member 1)
- CYP1A2 (cytochrome P450 family 1 subfamily A member 2)
- DRD2 (dopamine receptor D2)
- KCNN4 (potassium calcium-activated channel subfamily N member 4)
